microRNA set: regulation of mismatch repair
Species: Homo sapiens
Database: miEAA, miRPathDB GO Biological process mature

microRNAs (1):
hsa-miR-34a-5p
